Organism: Homo sapiens
Source: ChEA3, literature ChIP-seq library
Content: genes bound by the factor in one published ChIP-seq study

Putative targets (729):
LPP, CHORDC1, RCN1, PRIMPOL, APLP2, POLE, LSM12, PDCD7, PDE6A, ZFP37, RAI1, ST8SIA1, MARS2, CACYBP, ROR1, HMGCR, ARMCX1, SP1, RPA2, PHACTR1, ORMDL2, BTF3L4, NKAIN4, DEK, GRAP2,
TRMT10B, TUBA1B, ATP6V0C, CKS2, SPAG7, RAD23B, RIOX2, ALDH1B1, PHF23, TRIM36, CLYBL, DIXDC1, CANX, SLC25A36, LRRC2, CENPO, PRR13, COQ10A, FOLR1, RPS23, SPINT2, ADAP1, SLC27A1, FKBP1B, FLRT3,
CRIPTO, ZBTB2, PRAM1, AVPI1, SEL1L, TSHZ1, FBN2, ARID3B, HNRNPA1, RRAS, GCNT2, ARHGAP26, H2BC8, MRPL11, PTCH1, CEMIP2, TIAL1, PEF1, AKT1S1, FANK1, PTH2R, EIF3L, CAMK2N1, MTDH, FBXL4,
CHID1, TUBB2B, GPR19, NASP, TANC1, UROD, ACOT13, MCTS1, RPL18, UCHL1, ACP1, CNOT10, SETD5, ECHS1, OTOP1, TFRC, CXCR4, CTSF, EMC8, LMBR1, FZD8, GMEB2, ERH, TM9SF4, SOX12,
NDUFB4, MLLT6, MYO1E, OSR2, PLEKHB2, RAB1A, TRIM32, FECH, AGPAT1, CHRNA9, MTUS1, IGF2BP2, LDHAL6B, DDAH1, MACO1, GNA13, MRPL15, FERD3L, SMAD2, WDR19, RHOF, EPC1, SNRPN, ZKSCAN5, PLRG1,
SFXN3, HECTD3, PPME1, NUP54, PXMP2, SYPL2, GRN, FGF8, HADH, MTF2, RBMX, SLC6A1, PCDHGC5, PHF12, RBBP7, ZMYND11, PAK4, CXXC1, KCNJ8, DDIT3, HNRNPLL, RCOR2, NUP153, MLXIP, KIF20B,
CALCOCO2, UBB, UHRF2, LDLRAD3, NFATC2IP, SLC23A2, CLDN5, TSPAN15, CCN1, NDUFA9, SCARB2, FBXL3, PLCE1, PACSIN2, KHSRP, B4GALNT2, YWHAZ, HMGA2, PTGR3, TBC1D10B, MLH3, GLI2, CSN1S2AP, TEAD4, SLC37A3,
GSTA4, EIF4E1B, PKM, DSTYK, SMCR8, BCL7C, DDIT4L, SEC63, HNRNPL, SLBP, IDH2, CBX1, RPL30, DUSP1, TCP11, COL4A2, VGLL4, SEPSECS, CDK16, SRSF3, KBTBD12, ATP1A3, HNRNPUL1, MTRF1L, DRC3,
SNX10, CPEB3, PDE1A, LMX1B, ERAS, EXT1, PPP1R1A, IFT70B, NOTUM, ITGA1, NUMA1, PIM1, H1-5, NDC1, TPGS1, LRRC23, LHX1, FTSJ3, GLG1, NAA38, BAIAP2, PPHLN1, SLC1A3, KPNB1, TCEAL8,
RAB3IP, HACL2, STK35, HS6ST2, LCA5, TLE6, PRICKLE3, C2CD3, ARL4A, MAT2B, NSUN6, G6PC3, ZDHHC1, COQ7, SRI, TESK2, GJB5, KIFC3, MTFR1, SLC2A9, SLC39A14, YWHAB, SUMO3, SIAE, SLC35B4,
PIP4K2A, FLAD1, GSR, RNF4, NFE2L1, FASTKD4, RAB9A, PRKG2, SLC7A7, POLR2D, PHKB, OSBP, HAUS1, HIP1R, RPE, FKBP5, MYOF, ARHGAP1, RXFP3, LRRC39, PDE6D, GSK3A, RECQL5, CSRNP1, GNAI3,
PCSK1, ING4, AGTRAP, AKAP3, USP49, CDK5RAP2, UFM1, RSRC2, PMPCB, KAT2A, ZC3H4, KIF23, HUWE1, MGRN1, EIF3B, SBK1, GRSF1, ZRANB2, AGO1, ARHGEF18, SLC15A1, NOCT, SH3YL1, OAS2, MED24,
FGB, BMI1, IPO5, MATN1, RPL3, NKIRAS1, BRIP1, PDHA1, PHF20, HNRNPAB, KMT5C, PPP2R5C, FASTKD2, MAX, ACP3, ZFYVE1, UPF2, NCOA4, CDKN1B, WDR45, MDH1B, GALNT1, GMFB, NEK3, RPS19,
CPEB4, CHIC2, YWHAG, HMG20A, YPEL2, PPP1R14A, OS9, IER3, EPHX3, RAB20, SLC19A3, TLE3, IGF1, GSX2, ENOPH1, XRCC6, APOC1, ZSWIM4, EIF2AK3, SPA17, DLL1, FUBP3, NSUN4, ANKRD13A, KLHL26,
NECTIN3, SERTAD3, ATP6V1B1, DCAF4, SLC13A2, METTL8, DLX6, EHBP1, DCLK2, FLCN, NUCKS1, TOMM70, DNAJC5, ZFP57, PRCC, TSPAN14, TMEM98, ANKRD34A, THRA, OAZ2, RPL15, MED25, MARCKS, ARID4B, STC2,
S1PR2, ZBTB46, MED21, ITGA9, LDB1, MRPL52, RBM4, PDCL, CST3, SPHK2, ICAM5, DSG2, GPC4, COL18A1, MBOAT7, LNPEP, TTLL5, RPL22L1, GPC6, STAT4, ACSM4, B4GALT1, ACTRT2, MRAS, SMS,
MAGEH1, ERCC4, WWC2, CCDC14, TBC1D13, USP4, FBXO27, BACH1, ABLIM1, FLOT1, CSRP2, ALG14, PTPN3, TCEA3, RANBP17, CELSR3, TNPO1, DMRTA2, ABHD2, RMI1, TSPAN9, PARK7, CDC27, MYL4, CASQ2,
SLC25A27, TMEM160, SEMA5B, ARIH1, GNL3L, NOP56, CRMP1, PAIP2B, CCDC106, NUP85, ZW10, MMP14, MZF1, SINHCAF, AKAP1, NCK2, WIPI2, SSTR2, ELK4, NRSN2, TUFT1, TFPT, TACC1, ATN1, SHC1,
ARHGAP28, LRRC28, SLC9A9, CASP3, ZFC3H1, RAB8B, KATNB1, PORCN, PLA2G6, PARP1, TBL2, RALGPS2, DYNLT2, SLC26A2, UBXN6, TIGD2, HEXIM1, ENO1, KNTC1, EIF4H, KLF5, PER1, WSB2, ICAM4, PSMD7,
TIMM17B, EREG, RPS17, MAP3K6, SF3B1, GGA2, SERINC5, TTC8, MDC1, TCTN1, UBXN8, CCKAR, SCGB3A1, KCNH7, TLR3, RASGRP2, PIF1, RAPGEF1, RARG, TRIM8, LRRTM3, TBX20, ZDHHC17, CNIH1, LUZP1,
KDM3A, XPO1, MYL6, GIT2, KCNMB2, DAPK1, NBR1, NKAIN3, UBE2B, CCDC9, RFX4, PTCH2, GPSM2, KCMF1, APH1A, GBP5, CBX5, ADGRA2, PLIN3, HNRNPK, ETFB, H2BC14, OLFML2A, KHDRBS1, SLITRK5,
EML4, DAXX, NAPA, NSL1, POLR3GL, MAMDC4, PPM1B, TMEM138, CALM3, FBXO46, EGLN1, PCSK1N, DBT, GMFG, GAD1, PPP1R3F, PGA5, RAB34, ST6GALNAC3, KLHL2, L3MBTL2, RAB4A, PPP6C, TMEM60, PSMB5,
PLEKHG3, KLHL5, JAML, TIMP1, ACKR3, ESF1, MIER1, HOOK1, DEDD2, HEATR1, SFRP5, CLEC11A, VLDLR, SEC16A, MAML1, PLEKHF2, SAE1, TMEM184B, ANKMY2, IRX2, TRIP10, LEMD2, LMBRD2, MYH9, MRPL37,
CNOT6, RNF182, RPL9, PSMC5, ARL5B, MGAT1, ULK1, MAPK4, CDS2, MYL11, RMND5B, LEPROT, OBSL1, LIAS, CIC, PRPS1, HK2, PPP1R15B, KLHL12, USF1, WIZ, SPIC, MIX23, BRCA1, ITGB6,
HESX1, NQO1, TOMM22, RTCA, ZBTB6, UBAP2, GFM2, CCNK, SOCS3, TOMM40L, SAMD4B, USPL1, POLE4, GTF3A, NUPR1, SREBF2, ATP5MC2, FUT9, TMEM87B, BNIP1, SLC37A1, IVNS1ABP, COASY, HIC2, GPR83,
TGDS, TNFSF13, ETF1, RIGI, CAPN7, TGIF2, WDR82, SLCO4C1, ACP6, FLI1, LPIN1, SERTAD2, BAZ2A, PODXL, PRR11, LBR, FANCG, PPP2R2B, RAB19, LIMK2, F13B, TRAF7, ID1, ZBTB16, FBXL19,
DEPTOR, TVP23B, BLNK, STAC2, SIRT6, IDUA, NSMCE2, TDP2, TIMP4, IRAG2, TLCD5, RAB11FIP5, SH3BP5L, FRS2, COMMD3, DGKZ, TRIM66, ZDHHC15, BLVRB, TBL1XR1, PCDHGC4, EIF2S2, MARK2, RB1, CDKAL1,
TEX264, COPS7B, EIF4EBP1, GABARAP, SLC2A3, UFC1, HLF, EIF1, PKIA, CTF1, AIMP1, RNF5, FBXO7, PCCB, SPATS1, TCF3, ZBTB5, FZD2, EVX1, TCL1A, MKKS, R3HDM1, SLC41A1, TRPM7, SLC12A4,
HMBOX1, TMEM45A, CKS1B, ELOC, ZFHX4, BCAT2, ZCRB1, CDC42EP4, NLK, CDCA8, VPS53, HS3ST3B1, SFXN1, SECISBP2, ANKFY1, SFMBT2, IRAK1, BLCAP, METTL9, ZBTB44, EZH1, TMEM39A, APOA2, BPHL, ELK1,
DMTN, MEIS2, HS2ST1, SAP30BP

Experiment (factor, PMID, method, cell type, species): NANOG 21062744 CHIPCHIP HESC HUMAN
